# RP13-631K18.5

Organism: Homo sapiens
Source: miEAA, NPInter mature

microRNAs (1):
hsa-miR-106a-3p
